Organism: Homo sapiens
Source: Harmonizome dataset DisGeNET Gene-Disease Associations
Set type: disease
Association: gene-disease associations curated from genetic association studies
Measurement: genetic association by data aggregation from genome-wide association and other genetic association studies

Genes (24):
- SELE (selectin E)
- IGF2 (insulin like growth factor 2)
- GATA1 (GATA binding protein 1)
- CASP1 (caspase 1)
- CHRM3 (cholinergic receptor muscarinic 3)
- TSPO (translocator protein)
- SEMA6A (semaphorin 6A)
- IL17A (interleukin 17A)
- TLR4 (toll like receptor 4)
- AKT1 (AKT serine/threonine kinase 1)
- STS (steroid sulfatase)
- CXCL8 (C-X-C motif chemokine ligand 8)
- STING1 (stimulator of interferon response cGAMP interactor 1)
- TNF (tumor necrosis factor)
- IFNG (interferon gamma)
- PIK3CG (phosphatidylinositol-4,5-bisphosphate 3-kinase catalytic subunit gamma)
- BPI (bactericidal permeability increasing protein)
- PIK3CA (phosphatidylinositol-4,5-bisphosphate 3-kinase catalytic subunit alpha)
- PIK3CB (phosphatidylinositol-4,5-bisphosphate 3-kinase catalytic subunit beta)
- PYCARD (PYD and CARD domain containing)
- CCL5 (C-C motif chemokine ligand 5)
- TNFRSF1A (TNF receptor superfamily member 1A)
- PIK3CD (phosphatidylinositol-4,5-bisphosphate 3-kinase catalytic subunit delta)
- SMOX (spermine oxidase)

Set: Acute Pneumonia
Link: https://www.disgenet.org/browser/0/1/0/C0740766
